Set: subgingival
Species: Homo sapiens
Database: Harmonizome dataset GeneRIF Biological Term Annotations
Set type: biological term
Association: gene-biological term associations from literature-supported statements describing functions of genes
Measurement: association by literature curation

Genes (11):
- AIM2 (absent in melanoma 2)
- FCGR2B (Fc gamma receptor IIb)
- HSPD1 (heat shock protein family D (Hsp60) member 1)
- IL10 (interleukin 10)
- IL1A (interleukin 1 alpha)
- IL1B (interleukin 1 beta)
- NLRP3 (NLR family pyrin domain containing 3)
- TNF (tumor necrosis factor)
- TNFRSF11B (TNF receptor superfamily member 11b)
- TNFSF11 (TNF superfamily member 11)
- VDR (vitamin D receptor)
